Organism: Homo sapiens
Source: Harmonizome dataset GeneRIF Biological Term Annotations
Set type: biological term
Association: gene-biological term associations from literature-supported statements describing functions of genes
Measurement: association by literature curation

Genes (1716):
A2M, AAAS, ABCA3, ABCB1, ABCB10, ABCB5, ABCB6, ABCB8, ABCC1, ABCC11, ABCC2, ABCC3, ABCC4, ABCC8, ABCC9, ABCG2, ABI1, ABI2, ABL1, ABRA, ACADM, ACADS, ACE, ACE2, ACHE,
ACKR1, ACTA2, ACTB, ACVR1, ADA, ADAM10, ADAM17, ADAMTS1, ADAMTS13, ADAMTS4, ADAR, ADCYAP1R1, ADD1, ADH1C, ADIPOQ, ADM, ADM2, ADORA1, ADORA2A, ADORA2B, ADRA2A, ADRA2B, ADRB1, ADRB2, AFDN,
AFF1, AFF3, AFF4, AFP, AGER, AGO2, AGT, AGTR1, AHR, AHSG, AICDA, AIFM1, AKAP12, AKR1B10, AKT1, AKT2, ALAS1, ALB, ALCAM, ALDH2, ALMS1, ALOX12, ALOX15, ALOX5, ALOX5AP,
AMBP, AMER1, AMY1A, AMY1B, AMY1C, ANG, ANGPT1, ANGPT2, ANGPTL4, ANKK1, ANKS1B, ANPEP, ANXA1, ANXA2, ANXA5, AOC3, AP3B1, APAF1, APCS, APEX1, APOA1, APOA5, APOB, APOC2, APOC3,
APOD, APOE, APOM, APOO, APP, AQP2, AQP9, AR, AREG, ARG1, ARHGAP15, ARHGAP26, ARHGAP45, ARID1B, ARID3A, ARID5B, ARNT, ARRB1, ASGR1, ASNS, ASXL1, ATF3, ATF5, ATM, ATP5F1B,
ATP5PF, ATR, AURKA, AURKB, AURKC, AUTS2, AVP, AXIN1, AXL, AZGP1, AZU1, B2M, B3GAT1, B3GNT5, BAALC, BABAM2, BAG1, BAK1, BCAR1, BCL11B, BCL2, BCL2L1, BCL2L10, BCL2L11, BCL2L12,
BCL2L14, BCL3, BCOR, BCORL1, BCR, BDKRB1, BDKRB2, BDNF, BECN1, BEX2, BGLAP, BHLHE40, BIRC2, BIRC5, BIRC6, BIRC7, BLACE, BLID, BLK, BLM, BLNK, BLTP2, BMAL1, BMI1, BMP2,
BMP4, BMP7, BMPR2, BPI, BRAF, BRCA1, BRCA2, BSG, BTG1, BTK, BUB1, BUB1B, C1QTNF3, C3, C4B, C5AR1, CA12, CAB39L, CACNA1A, CACNA2D3, CACNB4, CACYBP, CADM1, CALCA, CALCRL,
CALR, CALU, CAMK4, CAMLG, CAMP, CANX, CAPN1, CAPNS1, CARD11, CASP1, CASP10, CASP2, CASP3, CASP8, CASP8AP2, CASP9, CAT, CAV1, CBFA2T3, CBFB, CBL, CBLB, CBLIF, CCAR1, CCDC148,
CCDC26, CCL11, CCL17, CCL18, CCL19, CCL2, CCL21, CCL22, CCL27, CCL3, CCL3L1, CCL4, CCL4L2, CCL5, CCN2, CCN3, CCNA1, CCNA2, CCND1, CCNE1, CCNG1, CCR2, CCR4, CCR5, CCR9,
CD14, CD163, CD19, CD1C, CD1D, CD200, CD209, CD226, CD24, CD244, CD247, CD27, CD274, CD28, CD33, CD34, CD36, CD38, CD4, CD40, CD40LG, CD44, CD52, CD59, CD63,
CD69, CD7, CD70, CD79A, CD80, CD81, CD82, CD86, CD8A, CD9, CD96, CDA, CDC25B, CDC42, CDH1, CDH5, CDK1, CDK4, CDK6, CDKN1A, CDKN1B, CDKN2A, CDKN2B, CDT1, CDX2,
CEACAM1, CEACAM6, CEBPA, CEBPB, CEBPD, CEBPE, CEBPG, CEBPZ, CENPA, CETP, CFH, CFI, CFLAR, CFTR, CHEK1, CHGA, CHI3L1, CHIT1, CHMP5, CHRM3, CHRNA7, CHST4, CIITA, CKM, CKMT2,
CLC, CLDN1, CLDN2, CLDN5, CLEC12A, CLEC4M, CLECL1, CLK1, CNOT3, CNR1, CNR2, COL18A1, COL1A1, COMT, COP1, CORIN, CORO1A, COX4I1, CP, CPB2, CPOX, CPS1, CPT1B, CPT2, CR1,
CREB1, CREBBP, CREBL2, CRH, CRHR1, CRHR2, CRLF2, CRP, CRYZ, CS, CSF1R, CSF2, CSF3, CSF3R, CSK, CSPG4, CST3, CT45A2, CTCF, CTDSPL, CTLA4, CTNNA1, CTNNAL1, CTNNB1, CTSB,
CTSG, CTSK, CUBN, CUL2, CUX1, CX3CL1, CX3CR1, CXADR, CXCL1, CXCL10, CXCL11, CXCL12, CXCL13, CXCL16, CXCL5, CXCL8, CXCL9, CXCR1, CXCR2, CXCR3, CXCR4, CXXC5, CYBA, CYBB, CYP11A1,
CYP11B1, CYP11B2, CYP1A1, CYP1A2, CYP1B1, CYP2B6, CYP2C19, CYP2C9, CYP2D6, CYP2E1, CYP2J2, CYP3A4, CYP3A5, CYSLTR1, DAPK1, DAXX, DBN1, DCC, DCK, DCN, DCX, DCXR, DDAH1, DDAH2, DDIT3,
DDN, DDX18, DDX43, DECR1, DEFA1, DEFA3, DEFA4, DEFB1, DEFB104A, DEFB4A, DEK, DHFR, DHX32, DICER1, DIO2, DISC1, DKK1, DLL1, DLL4, DNMT1, DNMT3A, DNMT3B, DPH1, DPP4, DPP6,
DPYD, DRAM1, DRD2, DUSP16, DUSP2, DUSP7, E2F1, E2F7, EBF1, EDN1, EDNRA, EDNRB, EED, EEF2, EFEMP2, EFNA5, EGF, EGFR, EGLN1, EGLN2, EGR1, EIF2AK2, EIF4E, EIF4EBP1, EIF4G2,
ELANE, ELL, ELOVL2, ENG, ENHO, ENO2, ENPP2, EP300, EPAS1, EPHA3, EPHB4, EPHX1, EPO, EPOR, ERBB2, ERC1, ERCC1, ERCC2, ERG, ERN1, ESM1, ESR1, ESR2, ESRRA, ESRRG,
ETS1, ETS2, ETV6, EWSR1, EXOC5, EZH2, EZR, F10, F11, F12, F13A1, F2, F2R, F3, F5, F7, F8, FABP1, FABP3, FABP4, FADS1, FADS2, FAH, FANCA, FANCD2,
FANCL, FAP, FAS, FASLG, FBXW7, FCGR1A, FCGR2A, FCGR2B, FCHSD2, FCN2, FCRL1, FCRL2, FCRL4, FCRL5, FECH, FERMT2, FFAR1, FGA, FGB, FGF2, FGF21, FGF23, FGF4, FGF7, FGFR1,
FGG, FGL1, FGL2, FGR, FHOD3, FIP1L1, FIS1, FKBP5, FLI1, FLT1, FLT3, FLT3LG, FLT4, FN1, FNDC5, FOLR1, FOSL1, FOXC1, FOXC2, FOXM1, FOXO1, FOXO3, FOXP1, FOXP3, FPGS,
FRYL, FTH1, FTL, FTO, FUT4, FZD4, FZD9, FZR1, G6PC3, G6PD, GAB2, GABRA2, GAD1, GADD45A, GAL, GAS6, GATA1, GATA2, GATA3, GBP2, GC, GCH1, GCLC, GDF15, GDNF,
GFAP, GFI1, GGH, GGT1, GH1, GHRL, GJA1, GJA4, GJB1, GJB2, GLIPR1, GLIS2, GLO1, GLS, GMNN, GNLY, GOT1, GP1BA, GP6, GPER1, GPLD1, GPNMB, GPR84, GPT, GPX1,
GPX3, GRK2, GRK5, GRM5, GRN, GSK3A, GSK3B, GSTA1, GSTCD, GSTM1, GSTO1, GSTO2, GSTP1, GSTT1, GZMB, H2AX, H3-3A, HABP2, HADHA, HAMP, HAVCR1, HAVCR2, HBA1, HBB, HBEGF,
HCK, HCN1, HDAC1, HDAC4, HDAC6, HDC, HES1, HES5, HEXD, HFE, HGF, HHEX, HIF1A, HJV, HK3, HLA-A, HLA-B, HLA-C, HLA-DPA1, HLA-DPB1, HLA-DQA1, HLA-DQB1, HLA-DRA, HLA-DRB1, HLA-E,
HLA-G, HLF, HLX, HMBS, HMGA2, HMGB1, HMGCR, HMMR, HMOX1, HNF1A, HNRNPH1, HNRNPH3, HOMER3, HOXA10, HOXA13, HOXA4, HOXA6, HOXA9, HOXA@, HOXB4, HOXD11, HOXD13, HP, HPRT1, HPSE,
HRAS, HSD11B2, HSD17B1, HSF1, HSP90AA1, HSPA1A, HSPA1B, HSPA1L, HSPA4, HSPA5, HSPA8, HSPB1, HSPB2, HSPB7, HSPD1, HTR1A, HTR1B, HTR2C, HTR3D, HTRA2, HYOU1, ICAM1, ICOS, ICOSLG, ID1,
ID2, ID3, ID4, IDH1, IDH2, IDO1, IER5, IFI16, IFI27, IFIH1, IFNA1, IFNG, IFNGR1, IFNL1, IFNL3, IGF1, IGF1R, IGF2BP1, IGFBP1, IGFBP2, IGFBP3, IGFBP7, IGH, IGHE, IGHM,
IGHV4-31, IKBKG, IKZF1, IKZF2, IKZF3, IL10, IL11, IL12A, IL12B, IL13, IL15, IL17A, IL17F, IL18, IL1A, IL1B, IL1R1, IL1RN, IL2, IL20, IL21, IL21R, IL22, IL23A, IL23R,
IL24, IL27, IL2RA, IL2RB, IL3, IL32, IL33, IL33R, IL36G, IL36RN, IL37, IL3RA, IL4, IL4R, IL5, IL6, IL6R, IL6ST, IL7, IL7R, ILF2, ILK, IMPA2, IMPDH1, IMPDH2,
INHBA, INPP5D, INPPL1, INS, INSL3, IRAK3, IRAK4, IRF1, IRF4, IRF5, IRS2, ITGA2, ITGA2B, ITGA4, ITGAE, ITGAL, ITGAM, ITGAV, ITGB1, ITGB2, ITGB3, ITGB4, ITIH4, ITLN1, ITPA,
JAG1, JAK1, JAK2, JAK3, JAM3, JUN, JUNB, JUP, KAT6A, KCNA3, KCNA5, KCNE5, KCNH1, KCNH2, KCNJ11, KCNMA1, KCNN3, KCNQ2, KCNQ3, KDM1A, KDM2B, KDM5A, KDM6A, KDR, KIF6,
KIR2DL4, KIR2DS3, KIR2DS4, KIR2DS5, KIR3DL1, KIR3DS1, KIT, KITLG, KLF13, KLF2, KLF3, KLF4, KLF5, KLF6, KLF9, KLK1, KLK3, KLRC1, KLRC2, KLRK1, KMT2A, KMT2C, KMT2E, KMT5A, KRAS,
KRT18, KRT8, KSR1, KSR2, L1CAM, L2HGDH, LASP1, LAT2, LATS2, LBP, LCK, LCN2, LDHA, LDHB, LEF1, LEP, LEPQTL1, LEPR, LETMD1, LGALS1, LGALS3, LGALS3BP, LGALS9, LIF, LIFR,
LIG3, LIG4, LILRA4, LILRB1, LILRB2, LIMS1, LIN28A, LIPC, LIPG, LLGL1, LMO1, LMO2, LNX1, LNX2, LPA, LPCAT2, LPL, LPXN, LRP1, LRP2, LRP5, LRP6, LRPPRC, LTA, LUM,
LYN, LYZ, MAFB, MAG, MAGEA3, MAP1LC3A, MAP2K1, MAP2K4, MAP3K1, MAP3K8, MAP4K1, MAPK1, MAPK14, MAPK3, MAPK7, MAPK8, MAPT, MASP1, MASP2, MAZ, MB, MBD3, MBL2, MBP, MC1R,
MCAM, MCL1, MCM2, MCM6, MCOLN1, MDK, MDM2, ME2, MECOM, MEF2C, MEFV, MEIS1, MEN1, MERTK, MET, MGMT, MGP, MIA2, MICA, MIF, MIR1-1, MIR1-2, MIR100, MIR101-1, MIR122,
MIR124-1, MIR125A, MIR125B1, MIR125B2, MIR126, MIR128-2, MIR1291, MIR133A1, MIR133B, MIR134, MIR142, MIR143, MIR145, MIR146A, MIR148A, MIR150, MIR155, MIR15A, MIR16-1, MIR181A1, MIR181A1HG, MIR181B1, MIR181B2, MIR193B, MIR195,
MIR196A2, MIR196B, MIR208A, MIR208B, MIR20A, MIR21, MIR210, MIR211, MIR212, MIR221, MIR222, MIR223, MIR26A1, MIR27A, MIR29A, MIR30A, MIR32, MIR320B1, MIR328, MIR335, MIR337, MIR34A, MIR34B, MIR34C, MIR375,
MIR378A, MIR423, MIR424, MIR451A, MIR494, MIR495, MIR497, MIR499A, MIR502, MIR612, MIR663A, MIR663B, MIR708, MIR9-1, MIR9-2, MIR9-3, MIR99A, MIRLET7A3, MIRLET7B, MIRLET7C, MLF1, MLH1, MLLT1, MLLT11, MLLT3,
MLLT6, MLXIP, MME, MMP1, MMP10, MMP12, MMP14, MMP2, MMP3, MMP7, MMP8, MMP9, MN1, MNT, MNX1, MOG, MPL, MPO, MRTFA, MS4A1, MSI2, MSLN, MSN, MSR1, MSRA,
MSRB2, MST1R, MSTN, MT-ATP6, MT-ATP8, MT-CO2, MT-ND4, MT2A, MTHFD1, MTHFR, MTOR, MTR, MTRR, MUC1, MUC16, MUTYH, MVP, MX1, MX2, MXD1, MXD3, MXI1, MYB, MYC, MYCN,
MYD88, MYH11, MYLK, MYLK2, MYO9B, NAGS, NAMPT, NAT2, NBN, NCAM1, NCF1, NCF2, NCOA2, NDE1, NDRG1, NDRG2, NEBL, NEIL1, NES, NEWENTRY, NF1, NF2, NFE2, NFE2L2, NFKB1,
NFKB2, NFKBIA, NFYB, NKX2-1, NKX2-2, NKX2-5, NLRP3, NME1, NME2, NNAT, NNMT, NOD2, NOS1, NOS2, NOS3, NOTCH1, NOTCH3, NOX4, NOX5, NPM1, NPPA, NPPB, NPPC, NPY, NQO1,
NR0B1, NR0B2, NR3C1, NR3C2, NR4A1, NR4A3, NR5A1, NR5A2, NRAS, NRIP3, NRP1, NRXN1, NSD1, NSRP1, NT5C2, NT5C3A, NTN1, NTRK1, NUCLEOLIN, NUMB, NUP214, NUP98, OAS1, OCLN, OGDH,
OGG1, OIP5, OLR1, OPA1, OPRK1, OPRL1, ORAI1, ORM1, ORM2, OSM, OSMR, OTC, OXTR, P2RX2, P2RX3, P2RY12, P2RY8, PADI1, PADI4, PAFAH1B1, PAPPA, PARP1, PAWR, PAX2, PAX4,
PAX5, PBX1, PBX3, PCDH10, PDCD1, PDCD2, PDCD5, PDCD7, PDE2A, PDE4D, PDGFB, PDGFRA, PDIA2, PDK4, PEBP1, PECAM1, PENK, PER2, PER3, PF4, PGAM1, PGF, PGP, PGR, PHB1,
PHB2, PHF6, PHF8, PI3, PI4KB, PICALM, PIK3C3, PIK3CA, PIK3CD, PIK3CG, PIM1, PIM2, PIN1, PIP4K2A, PIR, PIWIL2, PKM, PLA2G2A, PLA2G4A, PLA2G7, PLAT, PLAU, PLAUR, PLCB1, PLD1,
PLG, PLK1, PLK2, PLTP, PMAIP1, PML, PNMT, PNPLA8, POLG, POMC, PON1, POR, POSTN, POU2F2, POU4F1, PPARA, PPARG, PPARGC1A, PPARGC1B, PPBP, PPFIA1, PPIA, PPOX, PPP1CA, PPP2R5A,
PRAM1, PRAME, PRDM2, PRDM9, PRDX2, PRDX3, PRF1, PRG2, PRKAB1, PRKACA, PRKAR1A, PRKCA, PRKCD, PRKCE, PRKCH, PRKCQ, PRKCZ, PRKDC, PRKG1, PRKN, PRL, PRNP, PROC, PROCR, PROM1,
PROS1, PROZ, PRSS1, PRSS2, PRTN3, PSIP1, PSMB8, PSMB9, PTAFR, PTEN, PTGDR, PTGDS, PTGER2, PTGS1, PTGS2, PTK2B, PTK7, PTP4A3, PTPA, PTPN1, PTPN11, PTPN22, PTPN6, PTPRC, PTPRE,
PTX3, PXN, PYGB, RAB3D, RAC1, RAD51, RAF1, RAG1, RAMP1, RANBP2, RAPGEF3, RARA, RARRES2, RASSF1, RASSF4, RB1, RBM15, RBP4, RCSD1, RDX, REG1A, REL, RELA, REN, RETN,
RFC1, RGN, RHOA, RHOB, RHOU, RIGI, RLN2, RMDN3, RMI1, RNASE3, RNF13, ROCK1, ROR1, RORC, RPA1, RPL10, RPL5, RPS14, RPS6, RPS6KB1, RTN4R, RTRAF, RUNX1, RUNX1T1, RUNX3,
RXRA, S100A1, S100A10, S100A11, S100A12, S100A6, S100A8, S100A9, S100B, S100P, S1PR3, SAA1, SALL4, SBDS, SCGB1A1, SCN1A, SCN2A, SCN5A, SCN8A, SCNN1B, SCUBE1, SDC1, SELE, SELL, SELP,
SEPTIN4, SEPTIN6, SEPTIN9, SERPINA1, SERPINA12, SERPINA3, SERPINA4, SERPINB1, SERPINB3, SERPINB4, SERPINC1, SERPIND1, SERPINE1, SERPINF2, SERPINI1, SET, SETBP1, SETD2, SETMAR, SFRP1, SFRP2, SFRP5, SFTPA1, SFTPA2, SFTPB,
SFTPC, SFTPD, SGK1, SGK3, SH2B3, SH2D1A, SHC1, SHH, SHMT1, SIAE, SIGLEC7, SIRPA, SIRT1, SIRT7, SKI, SKP2, SLC11A2, SLC16A2, SLC19A1, SLC19A3, SLC22A12, SLC22A8, SLC23A2, SLC26A3, SLC26A6,
SLC26A9, SLC29A1, SLC29A2, SLC2A9, SLC31A1, SLC39A6, SLC44A2, SLC4A1, SLC5A5, SLC5A8, SLC6A19, SLC6A3, SLC6A4, SLC7A1, SLC9A1, SLC9A3, SLCO1B1, SLIT2, SLPI, SLX4IP, SMAD2, SMAD3, SMARCA5, SMARCB1, SMC1A,
SMC3, SMG1, SMPD3, SMYD2, SNX12, SOAT1, SOCS1, SOCS3, SOD1, SOD2, SOD3, SORBS2, SORL1, SOS1, SOST, SOX2, SOX5, SP1, SPHK1, SPHKAP, SPI1, SPINK1, SPOP, SPP1, SPRED1,
SPTLC1, SRC, SREBF2, SRI, SSBP2, SSH1, SST, SSX2IP, ST2, ST3GAL5, ST6GAL1, STAG1, STAG2, STAR, STARD3, STARD4, STARD5, STARD6, STAT1, STAT3, STAT4, STAT5A, STAT5B, STC1, STEAP1,
STK11, STK4, STS, STYK1, SYK, TAC1, TACR1, TAF15, TAF7L, TAL1, TAP1, TAP2, TARDBP, TBL1XR1, TBX21, TBXA2R, TBXAS1, TCF3, TCL1A, TEK, TERC, TERF1, TERT, TET1, TET2,
TET3, TF, TFAP2A, TFPI2, TFR2, TGFA, TGFB1, TGFB2, TGFBR1, TGFBR2, TGFBR3, TGM2, THAP1, THBD, THBS1, THBS2, THPO, THY1, TIMP1, TIMP2, TIMP3, TIRAP, TJP1, TLE5, TLR1,
TLR10, TLR2, TLR3, TLR4, TLR5, TLR6, TLR7, TLR8, TLR9, TLX1, TLX3, TMPO, TMPRSS11D, TMPRSS2, TNC, TNF, TNFAIP3, TNFRSF10A, TNFRSF10B, TNFRSF10C, TNFRSF10D, TNFRSF11B, TNFRSF13C, TNFRSF18, TNFRSF1A,
TNFRSF1B, TNFRSF4, TNFRSF6B, TNFRSF8, TNFRSF9, TNFSF10, TNFSF11, TNFSF12, TNFSF13, TNFSF13B, TNFSF18, TNFSF4, TNFSF8, TNFSF9, TNNC1, TNNI1, TNNI3, TNNT1, TNNT2, TOP2A, TOP2B, TOP3A, TP53, TP53BP2, TP73,
TPH1, TPH2, TPMT, TPO, TRAF2, TRAF3, TRAF5, TRB, TRD, TRDMT1, TREM1, TRG, TRIB1, TRIB2, TRIB3, TRIM24, TRIM32, TRIP12, TRPV1, TRPV3, TRPV4, TSC1, TSC2, TSGA10, TTC12,
TTR, TUBB1, TWIST2, TXNIP, TYK2, TYMS, TYRO3, U2AF1, UBA7, UBAP1, UBASH3B, UBE2I, UBE2Q2, UCP2, UGT1A1, UGT2B17, UGT2B7, UHMK1, ULBP1, ULBP2, ULBP3, USF2, USP18, UTS2, VASP,
VCAM1, VDR, VEGFA, VEGFC, VEGFD, VHL, VIPR1, VIPR2, VKORC1, VSNL1, VTN, VWF, WASF1, WEE1, WIF1, WNT3A, WNT5A, WT1, WWC1, XAGE1B, XBP1, XIAP, XPA, XPC, XPNPEP2,
XPO1, XRCC1, XRCC3, XRCC4, YBX1, YWHAB, YY1, ZAP70, ZBTB16, ZC3H15, ZFP36, ZMIZ1, ZNF296, ZNF384, ZNF423, ZRSR2

Gene set: acute
